# purine ribonucleoside monophosphate metabolic process

Organism: Dictyostelium discoideum
Source: Gene Ontology annotations
Aspect: biological process
Evidence codes: IDA direct assay

The chemical reactions and pathways involving purine ribonucleoside monophosphate, a compound consisting of a purine base linked to a ribose sugar esterified with phosphate on the sugar.

Genes annotated directly (1):
- amdA (AMP deaminase): involved in, IDA PMID:11784104; IDA (part of cellular response to starvation) PMID:1916064

Further genes annotated to more specific terms (18):
purA, gmkA, adk, adkA, purD, purL, purB, guaA, DDB_G0287985, aprt, hprT, guaB, adkB, purN, DDB_G0279053, purH, purF, purC/E

Identifier: GO:0009167
Synonyms: purine ribonucleoside monophosphate metabolism
Parent terms: is a purine nucleoside monophosphate metabolic process
Child terms with annotated genes: purine ribonucleoside monophosphate biosynthetic process (15); AMP metabolic process (8); GMP metabolic process (5); IMP metabolic process (11)
